Organism: Homo sapiens
Source: Enrichr library BioPlex 2017
Set type: proteins that physically interact with the named protein or belong to its complex
Resource: http://bioplex.hms.harvard.edu/

Genes (49):
TTF2, MYO9B, EML3, ALMS1, SUPT6H, MTMR1, CCP110, URI1, MYO9A, KLHDC3, ZNF644, NEK4, PIK3R2, PHLDB3, ZNF324, PAX3, NEK1, POLR3A, MAP7D1, POLR1A, PKN3, APPBP2, RECQL4, MYCBP2, PPHLN1,
ZNHIT2, RTEL1, USP54, PRR14L, POLR1B, JPH1, EXPH5, SUGCT, LOC81691, POLR2L, ZNHIT6, POLR1E, TASOR, NPHP4, PLEKHH3, PIK3C3, CFAP410, SKAP2, WRN, TIGD5, KSR1, ASPM, SBF1, SETD5

Gene list: SKAP1
